Chromosome 5 uniparental disomy
Homo sapiens, Enrichr library Rare Diseases AutoRIF Gene Lists

Set type: genes associated with a disease
Resource: https://amp.pharm.mssm.edu/geneshot/

Genes (19):
ADIPOR2, CHAT, FOXI1, HCRT, HTR2B, JAK2, MAML1, MC2R, MPL, NPM1, NSD1, OXTR, PTER, SAG, SELL, SLC26A2, SNRPN, SPINK5, STAR
